Drug targets in DrugBank (Homo sapiens), drug, status and target genes

3-{[(1R)-1-phenylethyl]amino}-4-(pyridin-4-ylamino)cyclobut-3-ene-1,2-dione (experimental): MAPKAPK2
Zunsemetinib (status not stated): MAPKAPK2
2-(2-QUINOLIN-3-YLPYRIDIN-4-YL)-1,5,6,7-TETRAHYDRO-4H-PYRROLO[3,2-C]PYRIDIN-4-ONE (experimental): MAPKAPK3, MAPKAPK5, MAPKAPK2
2-[2-(2-FLUOROPHENYL)PYRIDIN-4-YL]-1,5,6,7-TETRAHYDRO-4H-PYRROLO[3,2-C]PYRIDIN-4-ONE (experimental): MAPKAPK3, MAPKAPK2
GLPG-0259 (status not stated): MAPKAPK5
Flortaucipir (status not stated): MAPT
PBT-1033 (status not stated): MAPT
BIO-11006 (status not stated): MARCKS
Silicon dioxide (approved): MARCO
Titanium dioxide (approved): MARCO
CBP-501 (status not stated): MARK3, MAPKAPK2
Aclerastide (status not stated): MAS1
Angiotensin 1-7 (status not stated): MAS1
Narsoplimab (status not stated): MASP2
beta-Hydroxyasparagine (experimental): MASP2
3-Oxiran-2ylalanine (experimental): MAT1A
L-2-amino-4-methoxy-cis-but-3-enoic acid (experimental): MAT1A
1-Methylimidazole (experimental): MB
4-Methylimidazole (experimental): MB, CA5A, CA2
Carbon monoxide (approved): MB
Ethyl Isocyanide (experimental): MB
Isocyanomethane (experimental): MB
Methylethylamine (experimental): MB
N-Butyl Isocyanide (experimental): MB
N-Propyl Isocyanide (experimental): MB
Nitrosoethane (experimental): MB
Porphyrin Fe(III) (experimental): MB
Tetrazolyl Histidine (experimental): MB
4-(Hydrogen sulfate)-beta-D-galactopyranose (experimental): MBL2
Alpha-Methyl-N-Acetyl-D-Glucosamine (experimental): MBL2, SELE, SELP
Methyl alpha-D-mannoside (experimental): MBL2
Methyl beta-L-fucopyranoside (experimental): MBL2
O3-Sulfonylgalactose (experimental): MBL2
alpha-L-methyl-fucose (experimental): MBL2
CZEN 002 (status not stated): MC1R
Dersimelagon (status not stated): MC1R
Seractide acetate (approved): MC2R
Tetracosactide (approved): MC2R
Afamelanotide (approved): MC4R, MC1R
Bremelanotide (approved): MC4R, MC3R, MC2R, MC1R, MC5R
